Therapeutic Target Database, successful target

Drugs by highest clinical status
Approved: Pemigatinib (inhibitor); Intedanib (modulator); Romiplostim (inhibitor)
Phase 3: ARQ-087 (inhibitor); Sulfatinib (inhibitor); Rosiglitazone + metformin (inhibitor); E-3810 (inhibitor)
Phase 2/3: AZD4547 (modulator)
Phase 2: AM-001 (antagonist); FGF-1 (binder); FP-1039 (antagonist); MK-3655; Debio 1347 (inhibitor)
Phase 1/2: MK-2461 (inhibitor)
Phase 1: NGM313 (modulator); KW-2449
Preclinical: BMS-695735 (inhibitor)
Terminated: PD-0183812 (inhibitor)
Investigative: Anti-FGFR1 mab program; SAR-106881 (agonist); NP-506 (inhibitor); PMID26080733C7r (inhibitor); 3-(3-methoxybenzyl)-1H-pyrrolo[2,3-b]pyridine (inhibitor); 3-Benzimidazol-2-ylhydroquinolin-2-one (inhibitor); AAL-993 (inhibitor); PD-0179483 (inhibitor); ACTB-1003 (inhibitor); PD-0173952 (inhibitor); 2-(1H-indazol-3-yl)-1H-benzo[d]imidazole (inhibitor); PD-0173958 (inhibitor); PD-0173955 (inhibitor); HKI-9924129 (inhibitor); PD-0173956 (inhibitor); PD-0166326 (inhibitor); PMID24900538C2c (inhibitor); PMID22765894C8h (inhibitor); Ro-4396686 (inhibitor)

Function: Required for normal mesoderm patterning and correct axial organization during embryonic development, normal skeletogenesis and normal development of the gonadotropin-releasing hormone (GnRH) neuronal system. Phosphorylates PLCG1, FRS2, GAB1 and SHB. Ligand binding leads to the activation of several signaling cascades. Activation of PLCG1 leads to the production of the cellular signaling molecules diacylglycerol and inositol 1,4,5-trisphosphate. Phosphorylation of FRS2 triggers recruitment of GRB2, GAB1, PIK3R1 and SOS1, and mediates activation of RAS, MAPK1/ERK2, MAPK3/ERK1 and the MAP kinase signaling pathway, as well as of the AKT1 signaling pathway. Promotes phosphorylation of SHC1, STAT1 and PTPN11/SHP2. In the nucleus, enhances RPS6KA1 and CREB1 activity and contributes to the regulation of transcription. FGFR1 signaling is down-regulated by IL17RD/SEF, and by FGFR1 ubiquitination, internalization and degradation. Tyrosine-protein kinase that acts as cell-surface receptor for fibroblast growth factors and plays an essential role in the regulation of embryonic development, cell proliferation, differentiation and migration.
EC number: EC 2.7.10.1
Class: Kinase
Synonyms: c-fgr; bFGF-R-1; bFGF-R; N-sam; HBGFR; Fms-like tyrosine kinase 2; FLT2; FLT-2; FLG; FGFR-1; FGFBR; CEK; CD331 antigen; CD331; Basic fibroblast growth factor receptor 1; BFGFR
Gene: FGFR1
Target: Fibroblast growth factor receptor 1 (FGFR1)
